Organism: Homo sapiens
Source: ChIP-Atlas target genes
Method: ChIP-seq peaks within 1 kb of the transcription start site, averaged over public experiments; at most 1,000 genes are listed

Genes ranked by mean peak score (1000):
TMEM230, MRPL34, NPAS4, KRT8, KIFC3, MAP2K3, CX3CL1, CDC73, XKR7, ELF3, PGLS, ANPEP, IQSEC3, NR0B2, GPT, NGEF, TINAGL1, KEAP1, PGC, DHRS4, TNFRSF12A, POLR2H, PPCDC, SEC24A, RORC,
NFE2L2, TLDC2, HTR5A, COPZ2, GPT2, NOL3, RAB37, AGMAT, IQGAP2, DDB2, S100A2, NIBAN2, RAP1GAP, BHLHE40, MTRNR2L2, TMEM184A, PDZD9, SMPDL3A, DEPTOR, TJP2, MTRNR2L8, ZBTB45, FZD5, STX16, FUT8,
FOXN2, CIAO2B, CES2, KPNA7, PITPNM1, CRLS1, CPLX2, FLOT1, ANGPTL8, ETV4, GALNT10, SEC14L4, SEC11A, ATOSB, CFL2, HPN, FAAP20, SLC38A1, GPI, CERK, CHGB, CERS6, AJM1, PLCB1, CELSR3,
TOM1L1, PPP1R3C, PLXNB3, TTI2, NTSR2, STAT5B, CDHR2, ENO3, RBP4, SEPTIN9, MYADM, NAALADL1, NGRN, CLCN2, SMIM24, EIF2AK2, PCK2, NRL, CEP350, TM4SF5, PTMA, GPD1L, ABCC6, TGFA, ARHGAP26,
PHACTR4, METTL8, DCAF17, STAT3, KRABD2, STK39, ADPGK, NUAK1, BCAR1, RAB26, CHST13, KALRN, WDR35, NDRG2, ARHGEF40, VAMP5, INHBE, TP53I3, NDUFV3, NOC3L, MGST2, SLC45A4, RNF144B, IRF9, FAABTP,
SLC25A45, RANBP3, CYTH1, NAGA, SERPINA11, EPDR1, AGT, EEPD1, SLC27A5, CIMIP2C, CYBA, SLC41A3, BARHL1, CHPF, EPM2A, TFRC, PACSIN3, SULT2B1, MIA2, RSPH3, VTN, ZNF8, EPS8, NQO1, PRR7,
DDIT4, ANKRD36, TMEM86B, LCAT, LNPEP, SEC23A, MKRN2, NET1, PAQR4, SP2, TNS2, SULT1A4, SULT1A3, TMEM120A, HID1, GAPDH, TREH, ZC3H12D, TDRD3, FLYWCH2, SRC, EPS8L2, L1CAM, FERMT1, SOX12,
SERPINF1, ATP7B, ALG11, IL7, VSNL1, PLD6, FAM107B, ANKRD36C, ANKRD65, MIPOL1, MOV10L1, AKAP19, AVPI1, ANKRD18A, SARS2, MRPS12, NEU4, EHD4, CRYM, CA5A, PTK6, NQO2, UBR4, LRRC59, OGG1,
CPQ, LTBR, MINDY3, PRICKLE3, GLRA1, OSBP2, DHRS4L2, TBC1D4, HIF3A, ZNF212, PAH, APOF, WDR27, C6orf120, PGM1, ABHD12, ZBTB12, ARHGEF39, TAFA3, SPDYE14, SPDYE10, SAR1B, STOM, SQOR, CDH1,
SCN9A, MEMO1, SUGCT, MPLKIP, ACY1, FOXA2, MAPK8IP2, VPS13D, APOA5, TOLLIP, PKP4, ING5, DTD2, DARS1, ATP1B1, HECTD1, ABTB2, WDR90, EEF1A1, CCDC88A, PLPP5, ADK, SEMA4B, ARHGEF10L, HERPUD1,
PROC, MOGAT1, EPHA10, TNS1, ERLN, METTL9, MET, ASB9, ST6GALNAC2, SELENOI, MRPL48, BIRC3, ADGRF3, GALE, PNPLA2, PRODH2, HSD17B7, SOD2, SNAP25, NDUFAF1, CCDC6, WTAP, PCBD2, MC1R, SLC7A6OS,
PRMT7, CUEDC1, TBC1D23, IRF5, WDR73, STARD9, CYP2D6, TOM1L2, DRC3, GRB7, SLC23A1, FADS2, FADS1, XRN2, TXNRD2, MTIF3, LYNX1-SLURP2, LYNX1, MZT2A, SLC35A3, SIAH2, PALS1, MAB21L4, SCMH1, MCU,
ATP6V0E2, TSPAN9, E2F5, TANGO2, DCAF11, LRRC25, DDX19B, STK10, NFATC2, SLC46A1, NIPSNAP1, NHLRC1, CDK5RAP3, PDIA5, LMO7, PMS2, AIMP2, PKLR, BCL10, KATNA1, TRIM8, SSH3, SCRT1, TEX261, MTF2,
CDC14B, LRRC75B, HDGF, P2RX6, DCK, GBE1, SGPP1, MOCOS, LGALS3BP, ANGPTL2, ARHGEF3, TCIRG1, AZGP1, RMND5A, RGP1, GBA2, SUN2, ADAM15, SLC17A9, KANSL3, CDKN2C, NPRL2, GFOD2, CYB561D2, MCCC2,
TMEM18, GLRX2, EXOC3L4, NME1-NME2, NME1, PDE11A, FYB2, EBPL, BAIAP2, AP3S2, EEIG1, TMT1B, GCA, ZMYND8, STIM1, SLC44A1, NXPE3, EVPL, B3GAT3, LIX1L, SDCBP, IFT88, TMEM9B, GPAT3, FGGY,
PCYT2, CNPPD1, PIKFYVE, STX18, S100A4, BHLHA15, RABGGTA, BRMS1L, PLK3, SLC39A4, EIF1, TCAIM, DEAF1, GPCPD1, WNT5B, REXO5, ERI2, NFIA, LRMDA, TOB1, CHD3, ATP8B2, SLC25A13, STYXL1, PPA2,
PHPT1, SNTA1, SHTN1, CDIP1, MRPL38, TOMM22, MXD1, LRRC37A3, FAM227B, DTWD1, RXFP4, UXS1, MFF, TEP1, ZBTB26, VPS36, KCNK12, IL1RAP, AGPS, TMEM242, TATDN3, NSL1, ARHGEF28, ANKRD18B, KLHL20,
ANKRD36B, DDX1, PARL, NLRC4, PKIB, BDH1, PEX3, ADAT2, SEMA3B, GPER1, FRAT1, MRPL58, KDM3A, TRIM25, SLC41A2, PDGFB, MAP2K2, GNPNAT1, MLKL, TTC6, FOXA1, RILP, MNAT1, LEMD3, GJB1,
FDX2, F2, TNFRSF21, NOL7, SPRYD3, PIPOX, MYO18A, LARP1B, SLC25A34, UNC80, XTBD1, TRMT112, TJP3, PRDX5, CAPN7, UBE2E3, CCNL1, QNG1, NUCKS1, HSD3B7, EVI5, E2F6, DRG2, SMPD4, NAGLU,
MZT2B, DYNLT2, ERMARD, WWTR1, TSPO, TGFBI, AGL, CTNNB1, KPNA3, DCP1A, BPIFB1, ABCG8, ABCG5, UGGT1, SORD, HEMK2, ZNF593, C1orf232, ARHGAP4, BCL7C, LATS1, ALDH3A1, AATF, SH3TC1, ANAPC11,
ALYREF, USP31, HMGN4, PGRMC2, HNRNPF, CHGA, VEGFB, PAFAH1B1, FAM151B, PDLIM2, PCNA, METTL21A, ANKAR, PSME1, MTHFD1L, CYP4F11, AK7, SARDH, LHFPL5, AKAP9, NEURL2, LIN7A, CTSA, C10orf88, GCFC2,
PLD1, FRA10AC1, CAST, UBE2E1, ARMC5, STEAP2, MED23, CCDC138, HPCA, CDC42BPG, IKZF3, ADAM17, SCFD1, KCTD14, ACAT2, SLC22A3, LDHD, ITPRID2, ZNF487, TIAM2, MCHR1, GOT2, CCNB1, SET, ZKSCAN8,
STAT1, PRKCA, GDPGP1, CIB1, RBMS1, LIMS1, RPS27L, HDAC4, DCAF10, RIMBP3C, RIMBP3B, OSBPL8, EIF3C, CRELD1, NT5DC1, FAN1, DONSON, AJUBA, ADAP1, PLSCR3, TSGA10, PRDM10, C2orf15, CHKA, ECI1,
ZC3H6, CEP135, UQCC1, DUSP28, ANKMY1, WDR45, PNP, CRYBG1, COG6, CGRRF1, MMP24, TUBG2, SLC25A21, SPAG4, HES3, FBXO4, SACK1A, CMTR2, POLR3E, LARP1, EIF2D, PCGF5, LSM2, MOB4, CLYBL,
ASGR2, RRN3, FBXL17, CPSF4L, ATP10D, UPK3A, SLC7A6, NINL, DNAH14, HDAC2, GOLIM4, DNMT3A, POU2AF3, ATXN2L, SLC25A20, RAB11FIP4, CUTC, COX15, CAMK2N1, MLLT10, ATAT1, POC1A, PEDS1-UBE2V1, PEDS1, BDKRB2,
ZNF860, TMTC2, OSBPL10, NEK6, CSTF1, AURKA, TPGS1, TMEM42, SH2D4A, MUC5B, MARCHF7, IST1, HPCAL1, ANK1, RFFL, RANBP2, FANCL, EIF4EBP1, SCRT2, EGLN2, TSC2, NTHL1, IL22RA1, ABCA3, TINF2,
PRR18, DDHD2, TMEM106B, SULT1A1, SLC11A2, PTP4A2, PSMF1, PLS1, MACIR, DNMT1, SERPINA1, P2RY2, NFKBIA, MYMX, MRPL12, HBQ1, SACK1G, ENPP7, ATF3, MMP15, ZNF843, RNF213, CYP51A1, SMARCAL1, POMGNT1,
GGT7, SERPINA5, SIAH1, NDRG1, MSL2, H4C12, FBXO33, DSTYK, PLEKHG6, KCTD7, AP3S1, ADORA2B, CLTB, SLC24A1, INTS14, SLC25A4, SIRT5, PDHB, USP19, SPHK1, ODC1, MTHFD2, FOXJ3, ENOSF1, PMVK,
MAP4K5, HMGA1, BCAS1, ATL1, KRTAP10-4, FAM177A1, EPB41L4B, PRNP, PRKRA, PPP1R3E, PJVK, ADSS1, RIPK2, PDS5A, CRCP, ZNF337, STAG1, CHD9, ZNF33A, RCBTB1, NMB, FAM20A, SRRM3, FAM184A, VARS1,
CYB5R4, ZNF292, ZNF23, OPRM1, CRYZL2P-SEC16B, ACACB, PROCA1, GRB14, CPE, CHRM4, RBM28, MFAP3L, FITM2, FBLIM1, CHCHD10, BNIP1, UBE2D3, PREPL, PCK1, INKA2, HP, CISD2, CAMKMT, ZNF740, IGFALS,
FHIT, FGFR2, CSAD, AKR1A1, UBE2Q1, POLE4, ACBD6, RBM45, SIGMAR1, MAVS, GMCL1, TUT4, LRP11, PTPA, OGDHL, NKD1, ITPRIP, GADD45A, CRAT, ATIC, PIK3R3, UBE2L3, DFFB, CEP104, VRK2,
GRAMD1A, CFAP20, TGFBR1, HMOX1, EEF2K, CDC42, CIMIP6, NT5DC3, AMACR, UTP11, C6orf136, TEFM, FGFR4, PCLO, KIZ, CAPZA2, ATP5F1E, REPIN1, GSTO1, FAM162A, EIF4A3, MIX23, ANKEF1, UROS, TRIM44,
SLC35F5, SDC1, PRKAR1A, BCCIP, ZUP1, NBPF1, KNOP1, AIFM2, ZNRF3, ZNF219, SOAT1, USP14, SLC9B1, NELFA, CD46, CD274, TMA16, FUS, DNAJC6, ACOT11, TIPE1, TACO1, MVB12B, MSI2, MARCHF4,
INSR, DGKD, CCDC134, PIGF, CRIPT, SEZ6L2, RHBDD1, PHTF1, MDP1, LIPA, CHADL, ASPHD1, VASN, TRAPPC12, SESN1, MTHFS, IRF1, H4C11, DENND2B, CEP57L1, C8B, PRR5, DNAJC22, VWCE, NFATC4,
MCOLN1, ZNF771, TRIP4, PM20D2, L3MBTL1, ENO1, ZFYVE27, MMADHC, COMMD1, CCT4, WASHC2C, SPOPL, HM13, GAL3ST1, STXBP6, PRKN, PACRG, CYREN, CUL7, CTU1, DORIP1, CRIP3, ADGRG6, TXNL4A, SLC34A3,
RBFA, CD9, C14orf119, ACIN1, LYPLAL1, LRP10, GALP, LRFN2, LEO1, ZCCHC3, THAP5, SERPINE1, PVALEF, NDUFAF6, LTV1, FABP5, DNAJB9, BTC, AMMECR1L, PMS1, PELATON, ORMDL1, CTDP1, BIRC5, TRIM26,
KIF21A, KDM1A, H4C16, DHDDS, TDG, RFC1, PDE1C, FAAH, CSRP1, CILK1, GOPC, NDUFC2-KCTD14, NDUFC2, MISP3, GPN1, CRNKL1, CFAP61, CCDC121, ARFGAP2, TMEM53, TIGD1, THTPA, SIK2, PRELID2, POLR2C,
EIF4E2, ARMH1, IFT70A, KANSL1, FARSB, ALDH3A2, XYLB, SNX5, SERPINB1, MGME1, HYAL1, SNTB1, SLC3A2, F5, DCBLD1, D2HGDH, ZFP2, PKIG, NDC80, MRPL44, METTL4, ZBED4, USPL1, HOMEZ, HMGB1,
DR1, UCKL1, ICAM1, DLGAP4, COG7, CNP, CDK5RAP1, VEZT, TUBGCP3, LCLAT1, HACD1, FGD6, ATXN1, EBAG9, QTGAL, NT5E, DMTN, BTRC, LYSET, POGK, MOAP1, LMTK1, GOLT1A, FUCA1, TMEM14A,
TM9SF1, NCEH1, NABP1, FBXO31, TADA2A, PUM2, DTWD2, ACACA, LRRFIP2, LAMTOR5, ITSN2, BCL7B, ZCCHC7, TARS3, SNX13, PIK3R1, IRS1, CCDC68, ASNS, ADGRG3, ZNF846, TNKS2, PTPN4, PIP4K2B, F12

Factor: HIC2 (HIC ZBTB transcriptional repressor 2)
